# CD19

Organism: Homo sapiens
Source: miEAA, miRTarBase mature

microRNAs (11):
hsa-miR-4672 hsa-miR-329-3p hsa-miR-3622b-5p hsa-miR-8485 hsa-miR-466 hsa-miR-362-3p hsa-miR-3941 hsa-miR-4643 hsa-miR-216b-3p hsa-miR-603 hsa-miR-4789-5p
